Breast_Larsson07_24genes
Homo sapiens, GeneSigDB

Supplementary table 8. Translationally regulated translation related genes.

Tissue: Breast
Study organism: Human
Platform: affy_U133Plus2
Source paper: PMID 17638893, SuppTable81

Genes (18):
- RPS6KA1 (ribosomal protein S6 kinase A1)
- TUFM (Tu translation elongation factor, mitochondrial)
- RPS6KC1 (ribosomal protein S6 kinase C1)
- EIF4EBP1 (eukaryotic translation initiation factor 4E binding protein 1)
- RPS6KA2 (ribosomal protein S6 kinase A2)
- PAIP2 (poly(A) binding protein interacting protein 2)
- RHEB (Ras homolog, mTORC1 binding)
- EIF2B4 (eukaryotic translation initiation factor 2B subunit delta)
- EIF4G3 (eukaryotic translation initiation factor 4 gamma 3)
- EIF2B2 (eukaryotic translation initiation factor 2B subunit beta)
- AKT1 (AKT serine/threonine kinase 1)
- EIF3I (eukaryotic translation initiation factor 3 subunit I)
- EIF3F (eukaryotic translation initiation factor 3 subunit F)
- EIF4E2 (eukaryotic translation initiation factor 4E family member 2)
- EIF5A (eukaryotic translation initiation factor 5A)
- EIF3K (eukaryotic translation initiation factor 3 subunit K)
- EIF3G (eukaryotic translation initiation factor 3 subunit G)
- RPS6KA4 (ribosomal protein S6 kinase A4)
